Organism: Homo sapiens
Source: miEAA, miRWalk Pathways mature

microRNAs (170):
hsa-miR-203a-3p, hsa-miR-208a-3p, hsa-miR-15a-5p, hsa-miR-30a-5p, hsa-miR-378a-5p, hsa-miR-153-3p, hsa-miR-130b-3p, hsa-miR-877-5p, hsa-miR-335-5p, hsa-miR-216a-5p, hsa-miR-181b-5p, hsa-miR-22-3p, hsa-miR-221-3p, hsa-miR-423-5p, hsa-miR-375-3p, hsa-miR-127-3p, hsa-miR-302c-3p, hsa-miR-19b-3p, hsa-miR-34b-3p, hsa-miR-378a-3p, hsa-miR-151a-3p, hsa-miR-133a-3p, hsa-miR-939-5p, hsa-miR-204-5p, hsa-miR-143-3p,
hsa-miR-200c-3p, hsa-miR-92a-3p, hsa-miR-340-5p, hsa-miR-339-5p, hsa-miR-331-3p, hsa-miR-342-3p, hsa-miR-199a-3p, hsa-miR-215-5p, hsa-miR-185-5p, hsa-miR-21-5p, hsa-miR-193b-3p, hsa-miR-10a-5p, hsa-miR-9-5p, hsa-miR-96-5p, hsa-miR-429, hsa-miR-29c-3p, hsa-miR-92b-3p, hsa-miR-125a-5p, hsa-miR-99a-5p, hsa-miR-194-5p, hsa-miR-106b-5p, hsa-miR-93-5p, hsa-miR-320b, hsa-miR-16-5p, hsa-miR-192-5p,
hsa-miR-103a-3p, hsa-miR-137-3p, hsa-miR-149-5p, hsa-miR-1226-5p, hsa-miR-330-3p, hsa-miR-223-3p, hsa-miR-421, hsa-miR-424-5p, hsa-miR-126-3p, hsa-miR-99b-3p, hsa-miR-32-5p, hsa-miR-184, hsa-miR-320a-3p, hsa-miR-193b-5p, hsa-miR-27a-3p, hsa-miR-182-5p, hsa-miR-433-3p, hsa-miR-124-3p, hsa-miR-25-3p, hsa-miR-34a-5p, hsa-miR-20a-5p, hsa-miR-296-3p, hsa-miR-744-3p, hsa-miR-222-3p, hsa-miR-196a-5p,
hsa-miR-302b-3p, hsa-miR-28-5p, hsa-miR-615-3p, hsa-miR-132-3p, hsa-miR-197-3p, hsa-miR-106b-3p, hsa-miR-129-1-3p, hsa-miR-361-3p, hsa-miR-24-3p, hsa-miR-10a-3p, hsa-miR-142-3p, hsa-miR-302d-3p, hsa-let-7a-5p, hsa-miR-30e-5p, hsa-let-7c, hsa-let-7b-5p, hsa-miR-191-5p, hsa-miR-30e-3p, hsa-miR-200b-3p, hsa-miR-30c-5p, hsa-miR-376a-3p, hsa-miR-15b-5p, hsa-let-7g-5p, hsa-miR-186-5p, hsa-miR-214-3p,
hsa-miR-141-3p, hsa-miR-29b-3p, hsa-miR-31-5p, hsa-miR-877-3p, hsa-miR-17-5p, hsa-miR-451a, hsa-miR-183-5p, hsa-miR-373-3p, hsa-miR-33a-5p, hsa-miR-449c-5p, hsa-let-7e-5p, hsa-miR-199a-5p, hsa-miR-769-3p, hsa-miR-766-3p, hsa-miR-330-5p, hsa-miR-101-3p, hsa-miR-7-5p, hsa-miR-26a-5p, hsa-miR-652-3p, hsa-miR-27b-3p, hsa-miR-122-5p, hsa-miR-210-3p, hsa-miR-93-3p, hsa-miR-497-5p, hsa-miR-1914-3p,
hsa-miR-100-5p, hsa-miR-155-5p, hsa-miR-1260b, hsa-miR-224-5p, hsa-miR-140-3p, hsa-miR-135a-5p, hsa-miR-744-5p, hsa-miR-1-3p, hsa-miR-130b-5p, hsa-miR-146a-5p, hsa-miR-769-5p, hsa-miR-218-5p, hsa-miR-26b-5p, hsa-miR-489-3p, hsa-miR-200a-3p, hsa-miR-30b-5p, hsa-miR-195-5p, hsa-miR-145-5p, hsa-miR-149-3p, hsa-miR-181d-5p, hsa-miR-484, hsa-miR-29a-3p, hsa-miR-1226-3p, hsa-miR-1229-3p, hsa-miR-107,
hsa-miR-23a-3p, hsa-miR-125b-5p, hsa-miR-324-5p, hsa-miR-425-5p, hsa-miR-324-3p, hsa-miR-940, hsa-miR-608, hsa-miR-346, hsa-miR-128-3p, hsa-let-7f-5p, hsa-miR-374b-5p, hsa-miR-302a-3p, hsa-let-7c-5p, hsa-miR-181a-5p, hsa-miR-148b-3p, hsa-miR-23b-3p, hsa-miR-146b-5p, hsa-miR-34c-5p, hsa-miR-98-5p, hsa-miR-34b-5p

microRNA set: WP23 B Cell Receptor Signaling Pathway
